# Brain - Amygdala Female 60-69

Organism: Homo sapiens
Source: Enrichr library GTEx Tissues V8 2023
Set type: genes expressed above or below average in a tissue or tissue sample
Resource: https://gtexportal.org/home/

Up-regulated or higher (100):
DSCAM, CTNNA2, KDM4F, LY6H, APC, NECAB2, MYRIP, LIX1, LHFPL3, UCMA, HIPK2, ZSCAN5C, MEIS3, FRG2C, CDH20, FEZF2, OLIG2, ADCY8, TTC9B, PHACTR3, DEAF1, MT3, DLL3, OCM, SLC25A18,
KIF5C, CSPG5, CPNE6, KIF5A, ELFN2, CSAG1, STON2, CRB2, USP17L7, RNASE10, PRAMEF2, MLC1, OLIG1, TFAP2D, MAPK8IP2, DOK6, SLCO1A2, FRG2B, PCDH15, USP17L2, HSD11B1L, FAM181B, PRAMEF27, CTNND2, NANOS3,
AMELX, BCAN, STOX1, SCD5, ETNPPL, RFPL4A, PRAMEF8, CXCL11, GPM6A, TRIM49D1, C1QL1, STUM, SLC38A8, PRR20E, OPALIN, RFPL4AL1, RASL10A, CDH4, GSX2, PRAMEF7, SHTN1, TRIM43B, MBD3L2, LUZP2, TRIM49B,
RAPGEF4, NPAS3, FBXO2, PTPRZ1, NCAM2, C1QL2, SFXN5, AQP4, NTRK2, TRIM43, NCS1, CAMK2N1, TNR, OR5AU1, FRG2, UNC13C, TRIM49, RTP5, TRIM49C, SYTL5, AMZ1, NR2E1, FAM107A, PAIP2B, PRAMEF25
